# negative regulation of cellular senescence

Organism: Danio rerio
Source: Gene Ontology annotations
Aspect: biological process
Evidence codes: ISS sequence or structural similarity

Any process that stops, prevents or reduces the frequency, rate or extent of cellular senescence.

Genes annotated directly (1):
- ybx1 (Y box binding protein 1): involved in, ISS

Identifier: GO:2000773
Parent terms: is a negative regulation of cellular process; is a regulation of cellular senescence
Regulates: negatively regulates cellular senescence
